Organism: Homo sapiens
Source: miEAA, GO Annotations indirect mature

microRNAs (888):
hsa-let-7a-3p hsa-let-7a-5p hsa-let-7b-3p hsa-let-7b-5p hsa-let-7c-5p hsa-let-7d-5p hsa-let-7e-5p hsa-let-7f-1-3p hsa-let-7f-5p hsa-let-7g-5p hsa-let-7i-5p hsa-miR-1-3p hsa-miR-100-3p hsa-miR-100-5p hsa-miR-101-3p hsa-miR-103a-2-5p hsa-miR-103a-3p hsa-miR-105-5p hsa-miR-106a-5p hsa-miR-106b-3p hsa-miR-106b-5p hsa-miR-107 hsa-miR-10a-5p hsa-miR-10b-5p hsa-miR-1180-3p
hsa-miR-1193 hsa-miR-1197 hsa-miR-1200 hsa-miR-1206 hsa-miR-1207-3p hsa-miR-1207-5p hsa-miR-122-5p hsa-miR-1224-5p hsa-miR-1228-5p hsa-miR-122b-3p hsa-miR-1236-3p hsa-miR-1237-3p hsa-miR-1237-5p hsa-miR-1238-3p hsa-miR-124-3p hsa-miR-1247-3p hsa-miR-1253 hsa-miR-125a-5p hsa-miR-125b-1-3p hsa-miR-125b-5p hsa-miR-126-3p hsa-miR-126-5p hsa-miR-1260b hsa-miR-1264 hsa-miR-1269a
hsa-miR-1269b hsa-miR-127-3p hsa-miR-1273h-5p hsa-miR-1276 hsa-miR-1277-5p hsa-miR-128-1-5p hsa-miR-128-2-5p hsa-miR-128-3p hsa-miR-1281 hsa-miR-1283 hsa-miR-1285-3p hsa-miR-1288-3p hsa-miR-1289 hsa-miR-129-1-3p hsa-miR-129-2-3p hsa-miR-129-5p hsa-miR-1291 hsa-miR-1294 hsa-miR-1297 hsa-miR-1301-3p hsa-miR-1304-3p hsa-miR-1304-5p hsa-miR-1305 hsa-miR-130a-3p hsa-miR-130b-3p
hsa-miR-130b-5p hsa-miR-132-3p hsa-miR-132-5p hsa-miR-134-3p hsa-miR-134-5p hsa-miR-1343-3p hsa-miR-135a-5p hsa-miR-135b-5p hsa-miR-136-3p hsa-miR-137-3p hsa-miR-138-5p hsa-miR-139-3p hsa-miR-140-3p hsa-miR-140-5p hsa-miR-141-3p hsa-miR-142-5p hsa-miR-143-5p hsa-miR-144-3p hsa-miR-144-5p hsa-miR-145-5p hsa-miR-1468-3p hsa-miR-146a-5p hsa-miR-148a-3p hsa-miR-148b-3p hsa-miR-149-3p
hsa-miR-149-5p hsa-miR-150-5p hsa-miR-152-3p hsa-miR-153-3p hsa-miR-153-5p hsa-miR-154-5p hsa-miR-155-5p hsa-miR-15a-5p hsa-miR-15b-5p hsa-miR-16-5p hsa-miR-17-5p hsa-miR-181a-5p hsa-miR-181b-5p hsa-miR-181c-5p hsa-miR-181d-5p hsa-miR-182-5p hsa-miR-1827 hsa-miR-183-5p hsa-miR-185-5p hsa-miR-186-3p hsa-miR-186-5p hsa-miR-18a-5p hsa-miR-1909-3p hsa-miR-190a-3p hsa-miR-192-5p
hsa-miR-193a-3p hsa-miR-193b-3p hsa-miR-193b-5p hsa-miR-194-3p hsa-miR-194-5p hsa-miR-195-5p hsa-miR-196a-5p hsa-miR-196b-5p hsa-miR-197-3p hsa-miR-1972 hsa-miR-1976 hsa-miR-199a-3p hsa-miR-199a-5p hsa-miR-199b-3p hsa-miR-19a-3p hsa-miR-19a-5p hsa-miR-19b-1-5p hsa-miR-19b-2-5p hsa-miR-19b-3p hsa-miR-200a-3p hsa-miR-200b-3p hsa-miR-200c-3p hsa-miR-202-3p hsa-miR-202-5p hsa-miR-203a-3p
hsa-miR-204-5p hsa-miR-205-5p hsa-miR-2052 hsa-miR-2054 hsa-miR-208a-3p hsa-miR-20a-5p hsa-miR-20b-5p hsa-miR-21-3p hsa-miR-21-5p hsa-miR-211-5p hsa-miR-2116-3p hsa-miR-214-5p hsa-miR-215-5p hsa-miR-216a-3p hsa-miR-216a-5p hsa-miR-216b-5p hsa-miR-218-5p hsa-miR-22-3p hsa-miR-221-3p hsa-miR-221-5p hsa-miR-222-3p hsa-miR-222-5p hsa-miR-223-5p hsa-miR-224-5p hsa-miR-2276-5p
hsa-miR-2277-3p hsa-miR-2278 hsa-miR-2392 hsa-miR-23a-3p hsa-miR-23a-5p hsa-miR-23b-3p hsa-miR-23b-5p hsa-miR-24-3p hsa-miR-25-3p hsa-miR-25-5p hsa-miR-26a-5p hsa-miR-26b-5p hsa-miR-27a-3p hsa-miR-27b-3p hsa-miR-28-5p hsa-miR-296-5p hsa-miR-297 hsa-miR-299-3p hsa-miR-29a-3p hsa-miR-29a-5p hsa-miR-29b-1-5p hsa-miR-29b-3p hsa-miR-300 hsa-miR-301a-3p hsa-miR-301b-3p
hsa-miR-302a-3p hsa-miR-302a-5p hsa-miR-302b-3p hsa-miR-302b-5p hsa-miR-302c-3p hsa-miR-302c-5p hsa-miR-302d-3p hsa-miR-302d-5p hsa-miR-302e hsa-miR-302f hsa-miR-3065-5p hsa-miR-30a-3p hsa-miR-30a-5p hsa-miR-30b-3p hsa-miR-30b-5p hsa-miR-30c-1-3p hsa-miR-30c-2-3p hsa-miR-30c-5p hsa-miR-30d-5p hsa-miR-31-3p hsa-miR-31-5p hsa-miR-3117-3p hsa-miR-3118 hsa-miR-3121-3p hsa-miR-3123
hsa-miR-3124-3p hsa-miR-3125 hsa-miR-3127-3p hsa-miR-3129-5p hsa-miR-3133 hsa-miR-3135b hsa-miR-3139 hsa-miR-3140-3p hsa-miR-3148 hsa-miR-3151-3p hsa-miR-3153 hsa-miR-3160-3p hsa-miR-3160-5p hsa-miR-3163 hsa-miR-3164 hsa-miR-3170 hsa-miR-3180 hsa-miR-3180-3p hsa-miR-3183 hsa-miR-3187-3p hsa-miR-3187-5p hsa-miR-3190-5p hsa-miR-3192-3p hsa-miR-3192-5p hsa-miR-3194-5p
hsa-miR-3196 hsa-miR-3198 hsa-miR-32-5p hsa-miR-320a-3p hsa-miR-320b hsa-miR-324-3p hsa-miR-326 hsa-miR-329-3p hsa-miR-329-5p hsa-miR-330-3p hsa-miR-330-5p hsa-miR-335-5p hsa-miR-337-3p hsa-miR-338-3p hsa-miR-338-5p hsa-miR-339-5p hsa-miR-33a-3p hsa-miR-340-5p hsa-miR-342-3p hsa-miR-342-5p hsa-miR-34a-3p hsa-miR-34a-5p hsa-miR-34b-3p hsa-miR-34c-3p hsa-miR-34c-5p
hsa-miR-3529-5p hsa-miR-3609 hsa-miR-361-3p hsa-miR-3613-3p hsa-miR-3615 hsa-miR-3616-5p hsa-miR-362-3p hsa-miR-362-5p hsa-miR-363-3p hsa-miR-3658 hsa-miR-3659 hsa-miR-365a-3p hsa-miR-3660 hsa-miR-3661 hsa-miR-3662 hsa-miR-3666 hsa-miR-367-3p hsa-miR-3671 hsa-miR-3679-3p hsa-miR-3681-3p hsa-miR-3685 hsa-miR-3688-5p hsa-miR-3689a-3p hsa-miR-3689b-3p hsa-miR-3689c
hsa-miR-3689d hsa-miR-369-3p hsa-miR-369-5p hsa-miR-3690 hsa-miR-3692-3p hsa-miR-371b-5p hsa-miR-372-3p hsa-miR-373-3p hsa-miR-373-5p hsa-miR-374a-5p hsa-miR-374b-3p hsa-miR-374b-5p hsa-miR-375-3p hsa-miR-376c-3p hsa-miR-377-3p hsa-miR-377-5p hsa-miR-378a-3p hsa-miR-378a-5p hsa-miR-378b hsa-miR-378c hsa-miR-378d hsa-miR-378e hsa-miR-378f hsa-miR-378g hsa-miR-378h
hsa-miR-378i hsa-miR-379-5p hsa-miR-381-3p hsa-miR-382-3p hsa-miR-384 hsa-miR-3908 hsa-miR-3916 hsa-miR-3920 hsa-miR-3924 hsa-miR-3925-5p hsa-miR-3926 hsa-miR-3927-3p hsa-miR-3929 hsa-miR-3941 hsa-miR-3942-5p hsa-miR-3943 hsa-miR-3973 hsa-miR-3976 hsa-miR-410-3p hsa-miR-421 hsa-miR-422a hsa-miR-423-3p hsa-miR-423-5p hsa-miR-424-5p hsa-miR-4251
hsa-miR-4252 hsa-miR-4263 hsa-miR-4265 hsa-miR-4267 hsa-miR-4268 hsa-miR-4279 hsa-miR-4282 hsa-miR-4284 hsa-miR-4287 hsa-miR-4290 hsa-miR-4294 hsa-miR-4295 hsa-miR-4296 hsa-miR-4306 hsa-miR-4309 hsa-miR-431-5p hsa-miR-4310 hsa-miR-4311 hsa-miR-4313 hsa-miR-4322 hsa-miR-4324 hsa-miR-4326 hsa-miR-433-3p hsa-miR-4421 hsa-miR-4427
hsa-miR-4433a-3p hsa-miR-4435 hsa-miR-4436b-3p hsa-miR-4436b-5p hsa-miR-4438 hsa-miR-4442 hsa-miR-4446-5p hsa-miR-4451 hsa-miR-4458 hsa-miR-4463 hsa-miR-4464 hsa-miR-4465 hsa-miR-4469 hsa-miR-4470 hsa-miR-4476 hsa-miR-4477a hsa-miR-4478 hsa-miR-4485-5p hsa-miR-4486 hsa-miR-4488 hsa-miR-449a hsa-miR-449b-5p hsa-miR-4500 hsa-miR-4501 hsa-miR-4505
hsa-miR-450a-1-3p hsa-miR-450b-3p hsa-miR-4511 hsa-miR-4514 hsa-miR-4515 hsa-miR-452-5p hsa-miR-4520-2-3p hsa-miR-4521 hsa-miR-4524a-5p hsa-miR-4524b-3p hsa-miR-4524b-5p hsa-miR-4526 hsa-miR-4528 hsa-miR-4529-3p hsa-miR-4529-5p hsa-miR-4537 hsa-miR-454-3p hsa-miR-455-3p hsa-miR-4632-5p hsa-miR-4638-3p hsa-miR-4644 hsa-miR-4649-3p hsa-miR-4649-5p hsa-miR-4650-5p hsa-miR-4651
hsa-miR-4659a-3p hsa-miR-4659b-3p hsa-miR-4664-5p hsa-miR-4666a-3p hsa-miR-4667-5p hsa-miR-4668-3p hsa-miR-4668-5p hsa-miR-4671-3p hsa-miR-4676-3p hsa-miR-4680-3p hsa-miR-4684-5p hsa-miR-4685-3p hsa-miR-4690-5p hsa-miR-4691-5p hsa-miR-4692 hsa-miR-4693-5p hsa-miR-4695-3p hsa-miR-4697-5p hsa-miR-4700-5p hsa-miR-4701-5p hsa-miR-4703-5p hsa-miR-4705 hsa-miR-4710 hsa-miR-4712-5p hsa-miR-4713-3p
hsa-miR-4713-5p hsa-miR-4716-5p hsa-miR-4720-3p hsa-miR-4722-3p hsa-miR-4722-5p hsa-miR-4723-3p hsa-miR-4728-3p hsa-miR-4728-5p hsa-miR-4731-3p hsa-miR-4731-5p hsa-miR-4732-3p hsa-miR-4736 hsa-miR-4740-5p hsa-miR-4742-3p hsa-miR-4748 hsa-miR-4750-3p hsa-miR-4751 hsa-miR-4753-3p hsa-miR-4753-5p hsa-miR-4755-5p hsa-miR-4761-5p hsa-miR-4762-3p hsa-miR-4763-3p hsa-miR-4763-5p hsa-miR-4766-3p
hsa-miR-4768-3p hsa-miR-4768-5p hsa-miR-4769-3p hsa-miR-4772-3p hsa-miR-4778-3p hsa-miR-4778-5p hsa-miR-4781-5p hsa-miR-4783-5p hsa-miR-4789-3p hsa-miR-4789-5p hsa-miR-4793-3p hsa-miR-4795-3p hsa-miR-4796-3p hsa-miR-4799-5p hsa-miR-4801 hsa-miR-4804-3p hsa-miR-483-3p hsa-miR-483-5p hsa-miR-484 hsa-miR-485-5p hsa-miR-486-3p hsa-miR-490-3p hsa-miR-490-5p hsa-miR-495-3p hsa-miR-497-5p
hsa-miR-499a-3p hsa-miR-499a-5p hsa-miR-499b-3p hsa-miR-5003-3p hsa-miR-5004-3p hsa-miR-5004-5p hsa-miR-5006-3p hsa-miR-5009-5p hsa-miR-500b-5p hsa-miR-501-5p hsa-miR-5011-5p hsa-miR-503-5p hsa-miR-504-5p hsa-miR-5047 hsa-miR-505-3p hsa-miR-505-5p hsa-miR-508-5p hsa-miR-5087 hsa-miR-5088-3p hsa-miR-5089-5p hsa-miR-510-3p hsa-miR-511-3p hsa-miR-512-3p hsa-miR-513a-5p hsa-miR-513b-3p
hsa-miR-515-5p hsa-miR-5187-3p hsa-miR-5189-5p hsa-miR-5192 hsa-miR-5193 hsa-miR-5197-3p hsa-miR-519a-3p hsa-miR-519b-3p hsa-miR-519c-3p hsa-miR-519d-3p hsa-miR-519d-5p hsa-miR-519e-5p hsa-miR-520a-3p hsa-miR-520b-3p hsa-miR-520c-3p hsa-miR-520d-3p hsa-miR-520d-5p hsa-miR-520e-3p hsa-miR-520f-3p hsa-miR-520g-3p hsa-miR-520h hsa-miR-524-5p hsa-miR-526b-3p hsa-miR-532-3p hsa-miR-541-5p
hsa-miR-542-3p hsa-miR-544b hsa-miR-545-3p hsa-miR-545-5p hsa-miR-548a-3p hsa-miR-548a-5p hsa-miR-548aa hsa-miR-548ab hsa-miR-548ac hsa-miR-548ad-5p hsa-miR-548ae-3p hsa-miR-548ae-5p hsa-miR-548ag hsa-miR-548ah-3p hsa-miR-548ah-5p hsa-miR-548ai hsa-miR-548aj-3p hsa-miR-548aj-5p hsa-miR-548ak hsa-miR-548am-3p hsa-miR-548am-5p hsa-miR-548ap-3p hsa-miR-548ap-5p hsa-miR-548aq-3p hsa-miR-548aq-5p
hsa-miR-548ar-3p hsa-miR-548ar-5p hsa-miR-548as-5p hsa-miR-548au-3p hsa-miR-548au-5p hsa-miR-548av-5p hsa-miR-548aw hsa-miR-548ay-5p hsa-miR-548az-3p hsa-miR-548az-5p hsa-miR-548b-5p hsa-miR-548ba hsa-miR-548bb-3p hsa-miR-548bb-5p hsa-miR-548c-3p hsa-miR-548c-5p hsa-miR-548d-3p hsa-miR-548d-5p hsa-miR-548e-3p hsa-miR-548e-5p hsa-miR-548f-3p hsa-miR-548f-5p hsa-miR-548g-5p hsa-miR-548h-3p hsa-miR-548h-5p
hsa-miR-548i hsa-miR-548j-3p hsa-miR-548j-5p hsa-miR-548k hsa-miR-548l hsa-miR-548m hsa-miR-548n hsa-miR-548o-5p hsa-miR-548p hsa-miR-548s hsa-miR-548t-3p hsa-miR-548t-5p hsa-miR-548w hsa-miR-548x-3p hsa-miR-548x-5p hsa-miR-548y hsa-miR-548z hsa-miR-550a-3p hsa-miR-550b-3p hsa-miR-551b-5p hsa-miR-552-5p hsa-miR-5571-3p hsa-miR-5571-5p hsa-miR-5579-3p hsa-miR-5582-3p
hsa-miR-5584-5p hsa-miR-5585-3p hsa-miR-5586-5p hsa-miR-5589-5p hsa-miR-559 hsa-miR-5590-3p hsa-miR-561-3p hsa-miR-562 hsa-miR-567 hsa-miR-5681a hsa-miR-5688 hsa-miR-5690 hsa-miR-5692a hsa-miR-5692b hsa-miR-5692c hsa-miR-5694 hsa-miR-5695 hsa-miR-5697 hsa-miR-5699-3p hsa-miR-570-3p hsa-miR-570-5p hsa-miR-5701 hsa-miR-573 hsa-miR-574-3p hsa-miR-574-5p
hsa-miR-576-5p hsa-miR-577 hsa-miR-578 hsa-miR-5787 hsa-miR-580-3p hsa-miR-582-5p hsa-miR-583 hsa-miR-587 hsa-miR-588 hsa-miR-589-3p hsa-miR-590-5p hsa-miR-593-3p hsa-miR-595 hsa-miR-603 hsa-miR-606 hsa-miR-607 hsa-miR-6072 hsa-miR-6078 hsa-miR-608 hsa-miR-6080 hsa-miR-6086 hsa-miR-612 hsa-miR-6134 hsa-miR-615-3p hsa-miR-616-3p
hsa-miR-616-5p hsa-miR-619-3p hsa-miR-619-5p hsa-miR-623 hsa-miR-627-3p hsa-miR-627-5p hsa-miR-628-3p hsa-miR-631 hsa-miR-633 hsa-miR-637 hsa-miR-638 hsa-miR-640 hsa-miR-642a-5p hsa-miR-646 hsa-miR-6499-3p hsa-miR-6506-5p hsa-miR-6507-5p hsa-miR-6509-3p hsa-miR-6509-5p hsa-miR-6512-3p hsa-miR-6513-3p hsa-miR-6514-3p hsa-miR-6515-3p hsa-miR-6516-5p hsa-miR-653-5p
hsa-miR-655-5p hsa-miR-656-3p hsa-miR-657 hsa-miR-658 hsa-miR-660-3p hsa-miR-661 hsa-miR-663a hsa-miR-665 hsa-miR-670-3p hsa-miR-6715a-3p hsa-miR-6715b-3p hsa-miR-6720-5p hsa-miR-6721-5p hsa-miR-6722-3p hsa-miR-6724-5p hsa-miR-6727-3p hsa-miR-6729-5p hsa-miR-6731-3p hsa-miR-6732-3p hsa-miR-6733-5p hsa-miR-6735-5p hsa-miR-6736-3p hsa-miR-6737-5p hsa-miR-6739-5p hsa-miR-6742-3p
hsa-miR-6747-3p hsa-miR-6747-5p hsa-miR-6749-3p hsa-miR-675-3p hsa-miR-675-5p hsa-miR-6750-5p hsa-miR-6756-3p hsa-miR-6756-5p hsa-miR-6758-5p hsa-miR-6766-5p hsa-miR-6768-5p hsa-miR-6769b-3p hsa-miR-6770-5p hsa-miR-6773-5p hsa-miR-6775-3p hsa-miR-6778-3p hsa-miR-6779-5p hsa-miR-6780a-3p hsa-miR-6780a-5p hsa-miR-6781-5p hsa-miR-6783-3p hsa-miR-6785-5p hsa-miR-6787-3p hsa-miR-6788-5p hsa-miR-6790-3p
hsa-miR-6791-3p hsa-miR-6792-3p hsa-miR-6795-3p hsa-miR-6799-5p hsa-miR-6800-3p hsa-miR-6800-5p hsa-miR-6801-3p hsa-miR-6802-3p hsa-miR-6802-5p hsa-miR-6808-5p hsa-miR-6809-5p hsa-miR-6810-3p hsa-miR-6811-3p hsa-miR-6812-5p hsa-miR-6814-5p hsa-miR-6815-3p hsa-miR-6816-3p hsa-miR-6816-5p hsa-miR-6817-3p hsa-miR-6817-5p hsa-miR-6818-3p hsa-miR-6819-5p hsa-miR-6820-3p hsa-miR-6821-3p hsa-miR-6822-5p
hsa-miR-6823-5p hsa-miR-6826-3p hsa-miR-6829-3p hsa-miR-6831-5p hsa-miR-6832-3p hsa-miR-6833-3p hsa-miR-6838-5p hsa-miR-6843-3p hsa-miR-6845-3p hsa-miR-6846-3p hsa-miR-6846-5p hsa-miR-6848-3p hsa-miR-6848-5p hsa-miR-6849-3p hsa-miR-6851-5p hsa-miR-6852-5p hsa-miR-6855-5p hsa-miR-6856-3p hsa-miR-6856-5p hsa-miR-6858-3p hsa-miR-6859-3p hsa-miR-6859-5p hsa-miR-6860 hsa-miR-6867-5p hsa-miR-6870-3p
hsa-miR-6872-3p hsa-miR-6873-3p hsa-miR-6875-3p hsa-miR-6876-5p hsa-miR-6877-5p hsa-miR-6878-3p hsa-miR-6879-5p hsa-miR-6880-5p hsa-miR-6881-3p hsa-miR-6883-5p hsa-miR-6884-5p hsa-miR-6887-3p hsa-miR-6889-3p hsa-miR-6890-3p hsa-miR-6891-3p hsa-miR-6892-3p hsa-miR-6893-5p hsa-miR-6895-3p hsa-miR-7-5p hsa-miR-708-5p hsa-miR-7106-5p hsa-miR-7110-3p hsa-miR-7111-3p hsa-miR-7114-5p hsa-miR-7150
hsa-miR-7151-3p hsa-miR-7154-5p hsa-miR-7155-5p hsa-miR-7156-3p hsa-miR-7157-5p hsa-miR-7160-5p hsa-miR-7162-3p hsa-miR-744-3p hsa-miR-744-5p hsa-miR-765 hsa-miR-766-3p hsa-miR-766-5p hsa-miR-769-3p hsa-miR-769-5p hsa-miR-770-5p hsa-miR-7703 hsa-miR-7843-5p hsa-miR-7847-3p hsa-miR-7850-5p hsa-miR-7851-3p hsa-miR-7853-5p hsa-miR-7854-3p hsa-miR-7856-5p hsa-miR-7975 hsa-miR-7976
hsa-miR-7977 hsa-miR-8054 hsa-miR-8055 hsa-miR-8058 hsa-miR-8062 hsa-miR-8066 hsa-miR-8075 hsa-miR-8076 hsa-miR-8080 hsa-miR-8089 hsa-miR-8485 hsa-miR-873-5p hsa-miR-877-3p hsa-miR-885-3p hsa-miR-887-5p hsa-miR-888-5p hsa-miR-889-3p hsa-miR-890 hsa-miR-892b hsa-miR-892c-3p hsa-miR-9-3p hsa-miR-924 hsa-miR-92a-3p hsa-miR-92b-3p hsa-miR-93-3p
hsa-miR-93-5p hsa-miR-933 hsa-miR-936 hsa-miR-938 hsa-miR-939-3p hsa-miR-940 hsa-miR-942-5p hsa-miR-944 hsa-miR-95-5p hsa-miR-9500 hsa-miR-96-3p hsa-miR-98-3p hsa-miR-98-5p

microRNA set: BMP signaling pathway (GO:0030509)
